# PMC6347712-pnas.1812449116.sd04.xlsx-L2FC Sigup IRF7-Unnamed 0 IRF7

Organism: Homo sapiens
Source: Enrichr library Rummagene transcription factors
Set type: gene sets mined from supplementary tables of open-access papers
Resource: https://rummagene.com/

Genes (63):
ADAR APOL1 APOL2 B2M BST2 CMPK2 CSH1 CSH2 CSHL1 DDX60 DTX3L EIF2AK2 EPSTI1 GH1 GH2 HELZ2 HERC6 IFI35 IFI44 IFI44L IFIH1 IFIT1 IFIT1B IFIT2 IFIT3
IFITM1 IFITM2 IFITM3 IRF7 ISG15 LGALS3BP NMI OAS1 OAS2 OAS3 OASL OGFR PARP10 PARP9 PLSCR1 PMAIP1 PML PNPT1 PSME1 RIGI RNF213 RSAD2 SAMHD1 SHISA5 SP100
SP110 STAT1 STAT2 TDRD7 TRIM14 TRIM21 TRIM25 TRIM69 UBE2L6 USP18 USP41P XAF1 ZC3HAV1

Study: PMC6347712
